# PANC0327

Organism: Homo sapiens
Source: Harmonizome dataset Achilles Cell Line Gene Essentiality Profiles
Set type: cell line
Association: gene-cell line associations by sensitivity of cell line to gene knockdown
Measurement: relative cell proliferation

Increased fitness (171):
ANAPC2, NOTCH3, GALNT6, LOC100506859, SLC25A23, GAL, DLD, DDHD2, SRSF8, FGG, BRCC3, IFNA4, BAG6, GIMAP4, PDE12, KHDRBS1, RAP2C, HNRNPA2B1, FOXK2, RNF152, GATM, ZNRF2, NEIL2, ARSJ, HS3ST3B1,
MAP3K11, GJA1, NT5C1B-RDH14, HUWE1, C6orf118, ARPC5, PCDHB4, CIAO1, IVNS1ABP, MAP6, NDUFA8, TEAD2, KCNIP4, RNF144A, SEMA6A, RANBP1, CLNK, MRPS21, RHBDD2, ATP6V0E2, RNF19B, UBE2R2, CBX2, UBE4B, KRT6B,
SEC24D, ZNF496, ZNF195, TAF4, ABHD14A, HIBADH, SNX29, KLF10, MTRR, TRNT1, ROCK2, ZBTB33, TAS2R9, SLC16A12, NCR1, RNF181, POLA2, RHBDD3, BBS1, IL1RN, FBH1, GPA33, MRGPRD, DDX41, IL16,
RDH5, ATCAY, SULT1C4, STAT5B, IP6K3, RAB23, DCHS2, OR1N2, MAN2B2, TRPS1, GALNTL5, HSDL1, NUP107, RGS1, GTF2I, ZNF141, TCERG1L, NFX1, TSC22D3, BBX, USP6, ABR, SYT10, ACSL4, DOP1A,
KRT7, GLS2, FFAR2, CASP5, FGF13, PHLPP1, TPM3, TNNC2, KRT8, RLF, RC3H2, EPB41, ATP6V0D2, ANGPT2, CDK2, UBE3A, LILRA4, KRT4, RYR1, CBFB, DGKA, RALBP1, GUCY1B2, NES, FGF17,
COG3, GNA11, RRAGA, WIF1, ADGRE5, PRKACA, NRIP3, ECI2, AXL, PCDHGA2, SLC22A7, CLNS1A, NGB, PCDHGA5, PRSS33, ACKR5, CETP, PYROXD1, PPP2R3A, MAN2A2, HSD17B12, AGPAT2, PAWR, MELK, RNPEP,
PCDH17, BIRC6, SPHK1, FCGR1A, SARDH, NDUFA5, NFATC3, ELAVL1, LMO1, KRT5, MTHFD2, ARHGAP24, INKA2, PTGER2, MTMR1, CLEC7A, PCDHA13, MRGPRF, IL22, WHR1, FTH1P3

Decreased fitness (156):
RBM19, CCNT2, IL31RA, ANKRD29, DEFB1, FXYD2, JUNB, CXCL11, TOPBP1, PLCB3, PCDHA11, POP5, ATP13A2, FGF3, FPGT, ACTR2, PRKCI, HPR, UFC1, AP2S1, RASL10A, STAT5A, QKI, NEK1, ECEL1,
RAN, CHEK1, DPP7, AMD1, MAN1A1, KRT85, GTPBP4, ZNF239, C5AR1, CALU, DLX1, LOC390877, DHX37, ZNF211, TAS2R31, FLNB, ZNF557, SOX4, MUSK, PEBP4, TNFRSF13C, GNPNAT1, NUMA1, SEC13, ZNF148,
KDR, LOC256374, TRPM4, NSMCE1, DDX19B, KLF5, ARPC4, GNAL, KCTD8, PIAS4, PLD6, PPP1R8, GABRA3, ARPC4-TTLL3, COQ8A, SERPINA4, WDR54, ELF1, FOXD1, USP2, EPRS1, MED16, WNT2B, HRAS, UGCG,
TMPRSS11D, PEX3, KRR1, IGSF8, APLP1, ABHD2, CXCL6, MCTS1, PSMC4, ZC3HAV1, RGS19, TMED2, EIF5A, NOG, CTDNEP1, SULT2A1, XYLT2, STK38L, ACSS1, MAPK1, KLRA1P, ATP6V1B2, TRIP4, M6PR, ELL,
CABP5, CCL19, H2AJ, ACTR3, WNK1, GRK4, DUS1L, TRHR, MAP3K1, KCNJ2, RPP38, VPS28, SOS1, API5, ATP5MC3, CIB2, DECR1, UIMC1, MELTF, CYB5R3, AIF1L, ZNF135, GSK3B, SNU13, GRHL2,
CSF2, RAB34, RCSD1, LGR6, SLC26A2, SLC26A9, MADD, MATN3, SLC35D4, RAB1B, ZCCHC13, ATF7, TTF2, TSHZ1, RHO, GCH1, HAS1, CNNM1, PRSS2, ZNF787, GPR135, PBK, NCAN, CYP24A1, NRF1,
ME2, EIF5AL1, SLC2A9, PPP1CA, ARHGEF12, RAD23A
